PD227700
Homo sapiens, Probes & Drugs

Targets (4):
- SNCA (synuclein alpha): biochemical pActivity 9.08
- TSHR (thyroid stimulating hormone receptor): biochemical pActivity 4.5
- MAPK1 (mitogen-activated protein kinase 1): biochemical pActivity 6.9
- HTT (huntingtin): biochemical pActivity 5.0
